# succinyl-CoA metabolic process

Organism: Caenorhabditis elegans
Source: Gene Ontology annotations
Aspect: biological process
Evidence codes: IBA biological aspect of ancestor; IEA electronic annotation

The chemical reactions and pathways involving succinyl-CoA, a compound composed of the monovalent acyl group 3-carboxypropanoyl, derived from succinic acid by loss of one OH group, linked to coenzyme A.

Genes annotated directly (2):
- sucg-1 (Succinate--CoA ligase): involved in, IEA; IBA
- suca-1 (Succinate--CoA ligase): involved in, IBA

Identifier: GO:0006104
Synonyms: succinyl-CoA metabolism
Parent terms: is a acyl-CoA metabolic process
